Gene list: Meckel syndrome ORPHA:564
Species: Homo sapiens
Database: Enrichr library Orphanet Augmented 2021
Set type: genes associated with a disease
Resource: http://www.orphadata.org/

Genes (111):
RPGRIP1L, TTLL5, IQCK, DNAAF4, CFAP43, TP53BP1, IFT46, SPA17, CFAP36, DOCK7, FAM227A, FBXO22, FBXO36, FAM161A, TMTC3, OSCP1, B9D1, CSPP1, IFT38, ARMC9, ZC3H14, EFCAB7, ENO4, TXNDC15, TCTN2,
NME7, HACD3, KIAA1549, RAB40A, SPATA7, TMEM231, CFAP263, DYNC2H1, AHI1, TMEM216, MORN2, RCN2, CEP290, PIH1D2, RPGRIP1, SAXO2, NAA35, IFT172, NPHP1, CC2D2A, DRC9, FAM229B, MINDY4, CAND1, IQCH,
PCNX4, ZNF286A, CCDC138, IFT80, TBC1D19, DYNLT2B, CCDC40, TTC8, EFCAB11, EXTL2, PPIL6, DYNC2LI1, FKTN, CEP83, TLCD5, CEP41, MOK, CPLANE1, ARL6, MNS1, TMEM67, WDR19, SPATA17, LRRIQ1, IFT70A,
CEP89, IFT54, TCTN1, B9D2, DPY19L4, TMEM237, IFT22, LCA5L, MATCAP2, GSTCD, ODAD2, CFAP300, PACRGL, SAMD15, DCBLD2, IFT56, MKS1, LRRC49, EFHC1, TMEM107, CFAP206, CLBA1, DNAL1, MDH1B, DHX57,
FBXL2, STXBP4, ARL13B, DZIP3, SIX4, TCTN3, CEP97, DNAH5, IFT81, ANKRD26, WDR35
